GO term: glycosaminoglycan catabolic process
Species: Homo sapiens
Database: Gene Ontology annotations
Description: The chemical reactions and pathways resulting in the breakdown of glycosaminoglycans, any one of a group of linear polysaccharides composed of repeating disaccharide units.
Identifier: GO:0006027
Synonyms: glycosaminoglycan breakdown; glycosaminoglycan catabolism; glycosaminoglycan degradation
Parent terms: is a aminoglycan catabolic process; is a glycosaminoglycan metabolic process
Child terms with annotated genes: peptidoglycan catabolic process (6); hyaluronan catabolic process (17)
Aspect: biological process
Evidence codes: IBA biological aspect of ancestor; IDA direct assay; IEA electronic annotation; TAS traceable author statement

Genes annotated directly (7):
- IDUA (alpha-L-iduronidase): involved in, IEA
- HYAL4 (hyaluronidase 4): involved in, TAS PMID:10493834
- SGSH (N-sulfoglucosamine sulfohydrolase): involved in, IDA PMID:15146460; IDA PMID:7493035; IBA
- GNS (glucosamine (N-acetyl)-6-sulfatase): involved in, TAS PMID:3689315
- GUSB (glucuronidase beta): involved in, TAS PMID:1465145
- IDS (iduronate 2-sulfatase): involved in, IDA PMID:28593992
- HYAL2 (hyaluronidase 2): involved in, IDA PMID:9712871

Further genes annotated to more specific terms (20):
CD44 CEMIP CEMIP2 FGF2 HEXA HEXB HMMR HYAL1 HYAL3 LYG1 LYG2 LYVE1 PGLYRP1 PGLYRP2 PGLYRP3 PGLYRP4 SLC9A1 SPAM1 STAB2 TGFB1
